CALPEPTIN
Homo sapiens, Probes & Drugs

Targets (5):
- REP: covalent; biochemical pActivity 4.97
- CYP1A2 (cytochrome P450 family 1 subfamily A member 2): biochemical pActivity 4.5
- CYP2C19 (cytochrome P450 family 2 subfamily C member 19): biochemical pActivity 5.0
- CYP3A4 (cytochrome P450 family 3 subfamily A member 4): biochemical pActivity 4.8
- LEF: biochemical pActivity 4.9
